hormone-mediated apoptotic signaling pathway
Mus musculus, Gene Ontology annotations

The series of molecular signals mediated by the detection of a hormone, and which triggers the apoptotic signaling pathway in a cell. The pathway starts with reception of a hormone signal, and ends when the execution phase of apoptosis is triggered.

Identifier: GO:0008628
Parent terms: is a hormone-mediated signaling pathway; is a apoptotic signaling pathway
Aspect: biological process
Evidence codes: IEA electronic annotation; IMP mutant phenotype; ISO sequence orthology

Genes annotated directly (3):
- Mettl21c (methyltransferase 21C, AARS1 lysine): acts upstream of or within, IMP (occurs in osteocyte) PMID:24677265
- Esr2 (estrogen receptor 2 (beta)): acts upstream of or within, IMP (occurs in epithelial cell; occurs in prostate epithelium) PMID:15187231
- Crh (corticotropin releasing hormone): involved in, ISO; IEA
